# NOTCH1 (notch receptor 1) (part 2 of 4)

Organism: Homo sapiens
Source: GTRD 20.06
Method: at least one ChIP-seq meta-cluster of the factor in the promoter, -1000 to +100 bp from the transcription start site

Bound genes, continued:
ENSG00000186854 ENSG00000188086 ENSG00000188185 ENSG00000188223 ENSG00000188280 ENSG00000188365 ENSG00000196096 ENSG00000196295 ENSG00000196605 ENSG00000196741 ENSG00000196826 ENSG00000196951 ENSG00000197182 ENSG00000197912 ENSG00000199719 ENSG00000200084 ENSG00000200570 ENSG00000202360 ENSG00000203321 ENSG00000203441 ENSG00000203709 ENSG00000203761 ENSG00000203804 ENSG00000204055 ENSG00000204060
ENSG00000205464 ENSG00000205534 ENSG00000205622 ENSG00000205794 ENSG00000206120 ENSG00000206145 ENSG00000206549 ENSG00000206828 ENSG00000212127 ENSG00000212978 ENSG00000213018 ENSG00000213050 ENSG00000213160 ENSG00000213247 ENSG00000213297 ENSG00000213540 ENSG00000213904 ENSG00000213999 ENSG00000214003 ENSG00000214031 ENSG00000214189 ENSG00000214265 ENSG00000214347 ENSG00000214439 ENSG00000214559
ENSG00000214646 ENSG00000214796 ENSG00000214826 ENSG00000214900 ENSG00000214999 ENSG00000215067 ENSG00000215146 ENSG00000215154 ENSG00000215156 ENSG00000215158 ENSG00000215409 ENSG00000215440 ENSG00000215447 ENSG00000215464 ENSG00000215483 ENSG00000215512 ENSG00000215802 ENSG00000215838 ENSG00000215878 ENSG00000215909 ENSG00000216687 ENSG00000216775 ENSG00000217539 ENSG00000217783 ENSG00000217805
ENSG00000217825 ENSG00000218180 ENSG00000218672 ENSG00000219993 ENSG00000220804 ENSG00000221031 ENSG00000222439 ENSG00000223436 ENSG00000223473 ENSG00000223478 ENSG00000223485 ENSG00000223495 ENSG00000223503 ENSG00000223508 ENSG00000223635 ENSG00000223657 ENSG00000223734 ENSG00000223741 ENSG00000223745 ENSG00000223884 ENSG00000224032 ENSG00000224043 ENSG00000224086 ENSG00000224207 ENSG00000224311
ENSG00000224341 ENSG00000224358 ENSG00000224367 ENSG00000224418 ENSG00000224436 ENSG00000224459 ENSG00000224465 ENSG00000224505 ENSG00000224579 ENSG00000224758 ENSG00000224786 ENSG00000224897 ENSG00000225194 ENSG00000225234 ENSG00000225345 ENSG00000225407 ENSG00000225446 ENSG00000225511 ENSG00000225530 ENSG00000225806 ENSG00000225880 ENSG00000225885 ENSG00000225914 ENSG00000225975 ENSG00000225981
ENSG00000226074 ENSG00000226133 ENSG00000226191 ENSG00000226200 ENSG00000226330 ENSG00000226400 ENSG00000226419 ENSG00000226440 ENSG00000226510 ENSG00000226536 ENSG00000226570 ENSG00000226644 ENSG00000226803 ENSG00000226819 ENSG00000226864 ENSG00000226944 ENSG00000227036 ENSG00000227072 ENSG00000227110 ENSG00000227141 ENSG00000227195 ENSG00000227205 ENSG00000227295 ENSG00000227482 ENSG00000227540
ENSG00000227543 ENSG00000227671 ENSG00000227702 ENSG00000227710 ENSG00000227775 ENSG00000227813 ENSG00000227838 ENSG00000227910 ENSG00000227946 ENSG00000228015 ENSG00000228034 ENSG00000228043 ENSG00000228144 ENSG00000228201 ENSG00000228265 ENSG00000228274 ENSG00000228283 ENSG00000228288 ENSG00000228293 ENSG00000228327 ENSG00000228330 ENSG00000228350 ENSG00000228393 ENSG00000228404 ENSG00000228485
ENSG00000228532 ENSG00000228590 ENSG00000228613 ENSG00000228624 ENSG00000228782 ENSG00000228791 ENSG00000228839 ENSG00000228917 ENSG00000229086 ENSG00000229249 ENSG00000229291 ENSG00000229388 ENSG00000229539 ENSG00000229582 ENSG00000229647 ENSG00000229703 ENSG00000229751 ENSG00000229766 ENSG00000229792 ENSG00000229931 ENSG00000229947 ENSG00000229989 ENSG00000230021 ENSG00000230043 ENSG00000230091
ENSG00000230124 ENSG00000230157 ENSG00000230258 ENSG00000230310 ENSG00000230337 ENSG00000230375 ENSG00000230438 ENSG00000230530 ENSG00000230614 ENSG00000230641 ENSG00000230647 ENSG00000230658 ENSG00000230682 ENSG00000230731 ENSG00000230866 ENSG00000230910 ENSG00000230955 ENSG00000231154 ENSG00000231160 ENSG00000231170 ENSG00000231188 ENSG00000231304 ENSG00000231376 ENSG00000231468 ENSG00000231525
ENSG00000231547 ENSG00000231566 ENSG00000231703 ENSG00000231711 ENSG00000231770 ENSG00000231793 ENSG00000231795 ENSG00000231799 ENSG00000231827 ENSG00000231840 ENSG00000231933 ENSG00000231967 ENSG00000232063 ENSG00000232098 ENSG00000232104 ENSG00000232375 ENSG00000232480 ENSG00000232504 ENSG00000232553 ENSG00000232600 ENSG00000232633 ENSG00000232713 ENSG00000232765 ENSG00000232783 ENSG00000232807
ENSG00000232830 ENSG00000232874 ENSG00000232896 ENSG00000232909 ENSG00000232963 ENSG00000233008 ENSG00000233098 ENSG00000233203 ENSG00000233225 ENSG00000233246 ENSG00000233328 ENSG00000233347 ENSG00000233367 ENSG00000233396 ENSG00000233483 ENSG00000233509 ENSG00000233528 ENSG00000233626 ENSG00000233639 ENSG00000233672 ENSG00000233684 ENSG00000233723 ENSG00000233730 ENSG00000233792 ENSG00000233797
ENSG00000233825 ENSG00000233836 ENSG00000233937 ENSG00000234008 ENSG00000234076 ENSG00000234099 ENSG00000234107 ENSG00000234233 ENSG00000234350 ENSG00000234352 ENSG00000234356 ENSG00000234402 ENSG00000234476 ENSG00000234494 ENSG00000234509 ENSG00000234678 ENSG00000234685 ENSG00000234688 ENSG00000234690 ENSG00000234770 ENSG00000234775 ENSG00000234784 ENSG00000234872 ENSG00000235058 ENSG00000235084
ENSG00000235214 ENSG00000235354 ENSG00000235454 ENSG00000235554 ENSG00000235636 ENSG00000235790 ENSG00000235818 ENSG00000235888 ENSG00000235911 ENSG00000235944 ENSG00000235945 ENSG00000235994 ENSG00000236008 ENSG00000236017 ENSG00000236021 ENSG00000236080 ENSG00000236182 ENSG00000236200 ENSG00000236269 ENSG00000236514 ENSG00000236569 ENSG00000236617 ENSG00000236751 ENSG00000236773 ENSG00000236957
ENSG00000237000 ENSG00000237004 ENSG00000237008 ENSG00000237054 ENSG00000237057 ENSG00000237126 ENSG00000237259 ENSG00000237268 ENSG00000237298 ENSG00000237301 ENSG00000237436 ENSG00000237797 ENSG00000237854 ENSG00000237864 ENSG00000237931 ENSG00000237945 ENSG00000237980 ENSG00000238008 ENSG00000238058 ENSG00000238123 ENSG00000238279 ENSG00000238287 ENSG00000239280 ENSG00000239332 ENSG00000239445
ENSG00000239809 ENSG00000239828 ENSG00000239969 ENSG00000239985 ENSG00000240050 ENSG00000240103 ENSG00000240132 ENSG00000240429 ENSG00000240477 ENSG00000240790 ENSG00000240875 ENSG00000241257 ENSG00000241641 ENSG00000241661 ENSG00000242073 ENSG00000242797 ENSG00000243193 ENSG00000243300 ENSG00000244036 ENSG00000244153 ENSG00000244513 ENSG00000244541 ENSG00000244627 ENSG00000244879 ENSG00000245059
ENSG00000245261 ENSG00000245281 ENSG00000245322 ENSG00000245526 ENSG00000245552 ENSG00000245662 ENSG00000245694 ENSG00000245750 ENSG00000245904 ENSG00000245910 ENSG00000245958 ENSG00000246095 ENSG00000246250 ENSG00000246263 ENSG00000246334 ENSG00000246560 ENSG00000246889 ENSG00000246898 ENSG00000246982 ENSG00000247199 ENSG00000247317 ENSG00000247324 ENSG00000247735 ENSG00000248101 ENSG00000248121
ENSG00000248161 ENSG00000248184 ENSG00000248275 ENSG00000248278 ENSG00000248491 ENSG00000248503 ENSG00000248537 ENSG00000248778 ENSG00000248861 ENSG00000248925 ENSG00000248996 ENSG00000249085 ENSG00000249240 ENSG00000249249 ENSG00000249264 ENSG00000249359 ENSG00000249360 ENSG00000249378 ENSG00000249407 ENSG00000249494 ENSG00000249572 ENSG00000249599 ENSG00000249650 ENSG00000249740 ENSG00000249747
ENSG00000249772 ENSG00000249846 ENSG00000249876 ENSG00000249881 ENSG00000250061 ENSG00000250299 ENSG00000250325 ENSG00000250343 ENSG00000250344 ENSG00000250346 ENSG00000250448 ENSG00000250519 ENSG00000250523 ENSG00000250622 ENSG00000250750 ENSG00000250762 ENSG00000250900 ENSG00000250938 ENSG00000251003 ENSG00000251061 ENSG00000251131 ENSG00000251142 ENSG00000251161 ENSG00000251273 ENSG00000251276
ENSG00000251298 ENSG00000251322 ENSG00000251396 ENSG00000251445 ENSG00000251450 ENSG00000251535 ENSG00000251569 ENSG00000252211 ENSG00000252409 ENSG00000253181 ENSG00000253258 ENSG00000253320 ENSG00000253330 ENSG00000253364 ENSG00000253382 ENSG00000253395 ENSG00000253477 ENSG00000253535 ENSG00000253549 ENSG00000253552 ENSG00000253582 ENSG00000253603 ENSG00000253618 ENSG00000253669 ENSG00000253695
ENSG00000254010 ENSG00000254067 ENSG00000254105 ENSG00000254215 ENSG00000254333 ENSG00000254363 ENSG00000254427 ENSG00000254481 ENSG00000254483 ENSG00000254553 ENSG00000254601 ENSG00000254678 ENSG00000254692 ENSG00000254732 ENSG00000254762 ENSG00000254779 ENSG00000254780 ENSG00000254791 ENSG00000254854 ENSG00000254860 ENSG00000254966 ENSG00000254979 ENSG00000255050 ENSG00000255073 ENSG00000255093
ENSG00000255104 ENSG00000255121 ENSG00000255139 ENSG00000255166 ENSG00000255182 ENSG00000255193 ENSG00000255198 ENSG00000255234 ENSG00000255236 ENSG00000255254 ENSG00000255292 ENSG00000255330 ENSG00000255339 ENSG00000255432 ENSG00000255439 ENSG00000255507 ENSG00000255508 ENSG00000255513 ENSG00000255517 ENSG00000255563 ENSG00000255568 ENSG00000255663 ENSG00000255730 ENSG00000255760 ENSG00000255835
ENSG00000255864 ENSG00000255966 ENSG00000255968 ENSG00000256100 ENSG00000256134 ENSG00000256206 ENSG00000256377 ENSG00000256407 ENSG00000256500 ENSG00000256566 ENSG00000256615 ENSG00000256632 ENSG00000256646 ENSG00000256725 ENSG00000256804 ENSG00000256825 ENSG00000256861 ENSG00000256950 ENSG00000256963 ENSG00000256966 ENSG00000257060 ENSG00000257074 ENSG00000257135 ENSG00000257155 ENSG00000257221
ENSG00000257252 ENSG00000257303 ENSG00000257345 ENSG00000257355 ENSG00000257379 ENSG00000257514 ENSG00000257531 ENSG00000257582 ENSG00000257718 ENSG00000257725 ENSG00000257800 ENSG00000257839 ENSG00000257878 ENSG00000257921 ENSG00000258017 ENSG00000258044 ENSG00000258082 ENSG00000258086 ENSG00000258101 ENSG00000258186 ENSG00000258256 ENSG00000258290 ENSG00000258311 ENSG00000258325 ENSG00000258384
ENSG00000258417 ENSG00000258446 ENSG00000258457 ENSG00000258465 ENSG00000258531 ENSG00000258539 ENSG00000258633 ENSG00000258653 ENSG00000258655 ENSG00000258674 ENSG00000258677 ENSG00000258754 ENSG00000258777 ENSG00000258790 ENSG00000258816 ENSG00000258924 ENSG00000258957 ENSG00000258982 ENSG00000259003 ENSG00000259053 ENSG00000259054 ENSG00000259066 ENSG00000259068 ENSG00000259080 ENSG00000259096
ENSG00000259109 ENSG00000259115 ENSG00000259132 ENSG00000259164 ENSG00000259171 ENSG00000259215 ENSG00000259251 ENSG00000259279 ENSG00000259280 ENSG00000259316 ENSG00000259347 ENSG00000259349 ENSG00000259370 ENSG00000259467 ENSG00000259522 ENSG00000259545 ENSG00000259687 ENSG00000259788 ENSG00000259826 ENSG00000259827 ENSG00000259843 ENSG00000259943 ENSG00000259984 ENSG00000260000 ENSG00000260018
ENSG00000260057 ENSG00000260093 ENSG00000260101 ENSG00000260219 ENSG00000260223 ENSG00000260233 ENSG00000260274 ENSG00000260285 ENSG00000260338 ENSG00000260342 ENSG00000260352 ENSG00000260404 ENSG00000260443 ENSG00000260475 ENSG00000260479 ENSG00000260493 ENSG00000260498 ENSG00000260519 ENSG00000260537 ENSG00000260565 ENSG00000260572 ENSG00000260608 ENSG00000260641 ENSG00000260657 ENSG00000260664
ENSG00000260669 ENSG00000260729 ENSG00000260735 ENSG00000260742 ENSG00000260765 ENSG00000260778 ENSG00000260806 ENSG00000260812 ENSG00000260874 ENSG00000260899 ENSG00000260908 ENSG00000260927 ENSG00000260971 ENSG00000260992 ENSG00000261002 ENSG00000261067 ENSG00000261202 ENSG00000261220 ENSG00000261226 ENSG00000261242 ENSG00000261420 ENSG00000261424 ENSG00000261437 ENSG00000261459 ENSG00000261485
ENSG00000261553 ENSG00000261717 ENSG00000261804 ENSG00000261884 ENSG00000261886 ENSG00000262099 ENSG00000262302 ENSG00000262304 ENSG00000262481 ENSG00000262583 ENSG00000262587 ENSG00000262633 ENSG00000262660 ENSG00000262703 ENSG00000262879 ENSG00000263020 ENSG00000263082 ENSG00000263096 ENSG00000263199 ENSG00000263212 ENSG00000263293 ENSG00000263326 ENSG00000263370 ENSG00000263627 ENSG00000263709
ENSG00000263809 ENSG00000263884 ENSG00000264070 ENSG00000264187 ENSG00000264300 ENSG00000264538 ENSG00000264570 ENSG00000264589 ENSG00000264668 ENSG00000264772 ENSG00000264914 ENSG00000264920 ENSG00000265015 ENSG00000265028 ENSG00000265061 ENSG00000265118 ENSG00000265257 ENSG00000265690 ENSG00000265818 ENSG00000266036 ENSG00000266202 ENSG00000266445 ENSG00000266824 ENSG00000266891 ENSG00000266904
ENSG00000266929 ENSG00000266933 ENSG00000266950 ENSG00000266953 ENSG00000266969 ENSG00000267001 ENSG00000267002 ENSG00000267047 ENSG00000267112 ENSG00000267120 ENSG00000267140 ENSG00000267173 ENSG00000267179 ENSG00000267188 ENSG00000267191 ENSG00000267245 ENSG00000267261 ENSG00000267268 ENSG00000267280 ENSG00000267282 ENSG00000267314 ENSG00000267321 ENSG00000267334 ENSG00000267340 ENSG00000267383
ENSG00000267385 ENSG00000267395 ENSG00000267422 ENSG00000267433 ENSG00000267446 ENSG00000267456 ENSG00000267472 ENSG00000267475 ENSG00000267477 ENSG00000267519 ENSG00000267532 ENSG00000267552 ENSG00000267581 ENSG00000267598 ENSG00000267623 ENSG00000267630 ENSG00000267640 ENSG00000267654 ENSG00000267676 ENSG00000267740 ENSG00000267750 ENSG00000267760 ENSG00000267764 ENSG00000267767 ENSG00000267768
ENSG00000267773 ENSG00000267794 ENSG00000267799 ENSG00000267852 ENSG00000267858 ENSG00000268061 ENSG00000268067 ENSG00000268107 ENSG00000268133 ENSG00000268153 ENSG00000268163 ENSG00000268222 ENSG00000268266 ENSG00000268364 ENSG00000268400 ENSG00000268729 ENSG00000268744 ENSG00000268750 ENSG00000268790 ENSG00000268858 ENSG00000268869 ENSG00000268870 ENSG00000268889 ENSG00000268975 ENSG00000269026
ENSG00000269038 ENSG00000269054 ENSG00000269110 ENSG00000269139 ENSG00000269154 ENSG00000269243 ENSG00000269303 ENSG00000269307 ENSG00000269352 ENSG00000269388 ENSG00000269471 ENSG00000269473 ENSG00000269476 ENSG00000269514 ENSG00000269533 ENSG00000269547 ENSG00000269749 ENSG00000269761 ENSG00000269859 ENSG00000269961 ENSG00000269968 ENSG00000270024 ENSG00000270084 ENSG00000270136 ENSG00000270177
ENSG00000270236 ENSG00000270316 ENSG00000270321 ENSG00000270330 ENSG00000270419 ENSG00000270435 ENSG00000270562 ENSG00000270607 ENSG00000270673 ENSG00000270761 ENSG00000270876 ENSG00000270982 ENSG00000271040 ENSG00000271099 ENSG00000271109 ENSG00000271119 ENSG00000271200 ENSG00000271214 ENSG00000271335 ENSG00000271365 ENSG00000271380 ENSG00000271443 ENSG00000271466 ENSG00000271538 ENSG00000271565
ENSG00000271576 ENSG00000271727 ENSG00000271741 ENSG00000271849 ENSG00000271853 ENSG00000271888 ENSG00000271938 ENSG00000271991 ENSG00000272068 ENSG00000272086 ENSG00000272145 ENSG00000272146 ENSG00000272162 ENSG00000272172 ENSG00000272192 ENSG00000272195 ENSG00000272259 ENSG00000272273 ENSG00000272274 ENSG00000272438 ENSG00000272446 ENSG00000272459 ENSG00000272524 ENSG00000272525 ENSG00000272556
ENSG00000272562 ENSG00000272617 ENSG00000272645 ENSG00000272662 ENSG00000272663 ENSG00000272677 ENSG00000272721 ENSG00000272741 ENSG00000272752 ENSG00000272772 ENSG00000272869 ENSG00000272888 ENSG00000272896 ENSG00000272916 ENSG00000272921 ENSG00000272927 ENSG00000272931 ENSG00000272933 ENSG00000272967 ENSG00000272994 ENSG00000273004 ENSG00000273025 ENSG00000273106 ENSG00000273154 ENSG00000273155
ENSG00000273217 ENSG00000273249 ENSG00000273269 ENSG00000273297 ENSG00000273299 ENSG00000273340 ENSG00000273341 ENSG00000273345 ENSG00000273537 ENSG00000273654 ENSG00000273674 ENSG00000273724 ENSG00000273734 ENSG00000273784 ENSG00000273812 ENSG00000274121 ENSG00000274293 ENSG00000274310 ENSG00000274322 ENSG00000274430 ENSG00000274605 ENSG00000274760 ENSG00000274775 ENSG00000274874 ENSG00000274944
ENSG00000275038 ENSG00000275121 ENSG00000275130 ENSG00000275157 ENSG00000275198 ENSG00000275294 ENSG00000275630 ENSG00000275645 ENSG00000275646 ENSG00000275674 ENSG00000275919 ENSG00000275945 ENSG00000275948 ENSG00000276087 ENSG00000276208 ENSG00000276302 ENSG00000276538 ENSG00000276706 ENSG00000276722 ENSG00000276784 ENSG00000276805 ENSG00000276859 ENSG00000276991 ENSG00000277013 ENSG00000277041
ENSG00000277072 ENSG00000277108 ENSG00000277142 ENSG00000277269 ENSG00000277444 ENSG00000277460 ENSG00000277599 ENSG00000277602 ENSG00000277611 ENSG00000277718 ENSG00000277782 ENSG00000277830 ENSG00000277981 ENSG00000278013 ENSG00000278050 ENSG00000278144 ENSG00000278200 ENSG00000278333 ENSG00000278621 ENSG00000278687 ENSG00000278880 ENSG00000278918 ENSG00000278922 ENSG00000278969 ENSG00000279048
ENSG00000279069 ENSG00000279075 ENSG00000279140 ENSG00000279174 ENSG00000279257 ENSG00000279259 ENSG00000279273 ENSG00000279283 ENSG00000279296 ENSG00000279306 ENSG00000279320 ENSG00000279329 ENSG00000279363 ENSG00000279368 ENSG00000279369 ENSG00000279387 ENSG00000279407 ENSG00000279430 ENSG00000279453 ENSG00000279491 ENSG00000279536 ENSG00000279539 ENSG00000279576 ENSG00000279579 ENSG00000279584
ENSG00000279602 ENSG00000279605 ENSG00000279609 ENSG00000279679 ENSG00000279691 ENSG00000279692 ENSG00000279748 ENSG00000279753 ENSG00000279836 ENSG00000279879 ENSG00000279881 ENSG00000279886 ENSG00000279901 ENSG00000279905 ENSG00000279956 ENSG00000280035 ENSG00000280042 ENSG00000280046 ENSG00000280056 ENSG00000280082 ENSG00000280129 ENSG00000280132 ENSG00000280138 ENSG00000280140 ENSG00000280148
ENSG00000280155 ENSG00000280186 ENSG00000280187 ENSG00000280194 ENSG00000280233 ENSG00000280247 ENSG00000280277 ENSG00000280302 ENSG00000280326 ENSG00000280331 ENSG00000280373 ENSG00000280426 ENSG00000280440 ENSG00000280530 ENSG00000280571 ENSG00000280665 ENSG00000280734 ENSG00000280916 ENSG00000280987 ENSG00000280991 ENSG00000281010 ENSG00000281162 ENSG00000281311 ENSG00000281348 ENSG00000281501
ENSG00000281613 ENSG00000281655 ENSG00000281760 ENSG00000281941 ENSG00000282306 ENSG00000282358 ENSG00000282413 ENSG00000282501 ENSG00000282682 ENSG00000282697 ENSG00000282827 ENSG00000282836 ENSG00000282840 ENSG00000282995 ENSG00000282996 ENSG00000283023 ENSG00000283189 ENSG00000283208 ENSG00000283245 ENSG00000283294 ENSG00000283316 ENSG00000283321 ENSG00000283328 ENSG00000283332 ENSG00000283352
ENSG00000283411 ENSG00000283445 ENSG00000283485 ENSG00000283563 ENSG00000283577 ENSG00000283590 ENSG00000283602 ENSG00000283635 ENSG00000283679 ENTPD1-AS1 ENTPD3-AS1 ENTPD5 ENTPD6 ENTPD7 ENTREP3 ENY2 EOGT EOLA1 EOLA1-DT EOLA2 EOLA2-DT EOMES EP300 EP300-AS1 EP400P1
EPAS1 EPB41 EPB41L2 EPB41L3 EPB41L4A EPB41L4B EPB41L5 EPC1 EPC1-AS1 EPC2 EPCAM EPCIP-AS1 EPDR1 EPG5 EPHA1 EPHA1-AS1 EPHA10 EPHA2 EPHA3 EPHA4 EPHA7 EPHB1 EPHB2 EPHB3 EPHB4
EPIC1 EPIST EPM2AIP1 EPN1 EPOR EPPK1 EPRS1 EPS15 EPS15L1 EPS8L1 EPS8L2 EPSTI1 EQTN ERAL1 ERAP1 ERBB2 ERBB3 ERC2 ERCC1 ERCC3 ERCC5 ERCC6 ERCC6L2 ERCC6L2-AS1 ERCC8
ERG28 ERGIC1 ERGIC2 ERGIC3 ERI1 ERI2 ERI3 ERICH3 ERICH6 ERICH6-AS1 ERLEC1 ERLIN2 ERMARD ERMN ERMP1 ERO1B ERP44 ERV3-1 ERVK3-1 ESAM-AS1 ESCO2 ESF1 ESPL1 ESPN ESR2
ESRP1 ESRP2 ESRRB ESRRG ESS2 ESYT1 ESYT2 ETF1 ETFA ETFBKMT ETFDH ETHE1 ETNK1 ETNK1-DT ETS1 ETV1 ETV2 ETV3 ETV4 ETV5 ETV6 ETV7 EVA1C EVC EVI2A
EVI2B EVI5 EVI5L EVL EVPL EWSR1 EXD1 EXD2 EXD3 EXO1 EXO5 EXOC1 EXOC2 EXOC4 EXOC5 EXOC6B EXOC7 EXOC8 EXOSC1 EXOSC2 EXOSC3 EXOSC4 EXOSC6 EXOSC7 EXOSC8
EXOSC8P1 EXOSC9 EXPH5 EXT1 EXTL2 EXTL3 EXTL3-AS1 EYA1 EZH1 EZH2 EZR F11R F12 F2RL3 F7 F8 FAABTP FAAP100 FAAP24 FABP5P3 FABP6 FADS1 FADS2 FADS6 FAF1
FAF2 FAHD1 FAHD2A FALEC FAM107B FAM110A FAM111B FAM117A FAM117B FAM120A FAM120AOS FAM120B FAM124B FAM131A FAM131B FAM131B-AS2 FAM133B FAM13C FAM149B1 FAM153CP FAM161A FAM161B FAM162A FAM163A FAM167A
FAM168A FAM171A2 FAM174A FAM174A-DT FAM174B FAM181B FAM185A FAM187A FAM193A FAM193B FAM204A FAM216A FAM217B FAM219B FAM21EP FAM220A FAM221A FAM221B FAM222A FAM222A-AS1 FAM222B FAM227A FAM227B FAM228B FAM229B
FAM234A FAM234B FAM241B FAM242A FAM27C FAM30A FAM32A FAM3C FAM43A FAM50B FAM76A FAM76B FAM81A FAM86C1P FAM86DP FAM86HP FAM89A FAM8A1 FAM91A1 FAM99B FAM9B FAM9C FAN1 FANCA FANCB
FANCD2 FANCE FANCG FANCI FANCL FANCM FANK1 FAP FAR1 FAR2 FAR2-AS1 FARS2 FARSA FASN FASTK FASTKD1 FASTKD3 FASTKD4 FASTKD5 FAT1 FAU FAXC FBF1 FBH1 FBN1
FBN1-DT FBN2 FBRS FBXL12 FBXL13 FBXL16 FBXL17 FBXL19 FBXL19-AS1 FBXL2 FBXL20 FBXL5 FBXL6 FBXL7 FBXL8 FBXL9P FBXO11 FBXO15 FBXO17 FBXO2 FBXO22 FBXO24 FBXO25 FBXO27 FBXO31
FBXO33 FBXO34 FBXO34-AS1 FBXO36 FBXO38 FBXO39 FBXO43 FBXO44 FBXO45 FBXO46 FBXO48 FBXO5 FBXO6 FBXO7 FBXO9 FBXW11 FBXW5 FBXW7 FBXW8 FBXW9 FCER2 FCF1 FCGR1BP FCHO1 FCHSD2
FCRL3 FCSK FDFT1 FDPS FDX1 FDX2 FDXR FEM1A FEM1AP2 FEM1B FEN1 FER FER1L6 FERRY3 FFAR1 FFAR2 FGD3 FGD4 FGD5-AS1 FGD6 FGF1 FGF10 FGF18 FGF22 FGFR1
FGFR1OP2 FGFR2 FGFR3 FGFR4 FGFRL1 FH FHAD1 FHDC1 FHIT FHL2 FHL3 FIBP FICD FIG4 FIRRM FIS1 FIZ1 FJX1 FKBP10 FKBP14 FKBP15 FKBP1A FKBP2 FKBP3 FKBP4
FKBP5 FKBP8 FKBP9 FKRP FKTN FKTN-AS1 FLAD1 FLCN FLG-AS1 FLI1 FLII FLJ16779 FLJ38576 FLNC-AS1 FLOT1 FLRT2 FLRT2-AS1 FLVCR1 FLVCR1-DT FLYWCH1 FMC1 FMC1-LUC7L2 FMN1 FMNL3 FN3K
FNBP1L FNBP4 FNDC1-AS1 FNDC3A FNDC3B FNIP1 FNTA FNTB FO704657.1 FOCAD FOS FOSB FOSL1 FOSL2 FOXA3 FOXD1 FOXJ1 FOXJ3 FOXM1 FOXN2 FOXN3 FOXO4 FOXP1 FOXP2 FOXP4
FOXRED1 FOXRED2 FRA10AC1 FRAT1 FRAT2 FREM2 FRG1 FRG1-DT FRG1CP FRG1HP FRMD4B FRMD5 FRMD6 FRMD6-AS1 FRMPD4 FRS2 FRS3 FRYL FSAF1 FSD1 FSIP1 FSTL3 FSTL5 FTH1 FTH1P10
FTH1P29 FTL FTO FTSJ1 FTSJ3 FUBP3 FUCA2 FUNDC2 FUS FUT8 FUZ FXN FXR1 FXR2 FXYD1 FXYD5 FYCO1 FYN FYRD1 FYTTD1 FZD2 FZD4 FZD4-DT FZD6 FZD8
FZR1 G2E3 G3BP1 G3BP2 G6PC2 G6PC3 G6PD GAA GAB1 GABARAP GABARAPL1 GABARAPL2 GABBR2 GABPA GABPB1 GABPB2 GABRP GAD1 GADD45A GADD45B GADD45G GAK GAL3ST4 GALE GALK1
GALK2 GALNS GALNT1 GALNT10 GALNT11 GALNT12 GALNT18 GALNTL6 GALT GAN GANAB GANC GAPDH GAPVD1 GAR1 GAR1-DT GAREM1 GARIN5A GARNL3 GARRE1 GARS1 GART GAS1 GAS1RR GAS2
GAS2L1 GAS2L3 GAS5 GAS6-DT GAS7 GATA2 GATA3 GATA3-AS1 GATA4 GATA6 GATA6-AS1 GATAD1 GATAD2A GATAD2B GATB GATC GATD1 GBA1 GBA1LP GBA2 GBE1 GBF1 GBP4 GBX1 GBX2
GBX2-AS1 GCA GCAT GCAWKR GCC1 GCC2 GCDH GCFC2 GCLC GCLM GCNT1 GCNT2 GCNT2P1 GCSAML GCSH GDAP1 GDAP2 GDE1 GDF15 GDF5 GDF9 GDI2 GDPD2 GDPGP1 GEMIN5
GEMIN6 GEMIN7 GEMIN8 GEN1 GET1 GET3 GET4 GFER GFI1B GFM1 GFM2 GFOD1 GFOD2 GFOD3P GFPT1 GFRA2 GFUS GGA1 GGA2 GGA3 GGACT GGCT GGCX GGH GGNBP2
GGPS1 GGT1 GHDC GHITM GHRL GID4 GID8 GIGYF2 GIHCG GIN1 GINS2 GINS4 GIPC1 GIRGL GIT1 GIT2 GJA3 GJA9 GJD3 GK GK5 GLA GLB1L GLCCI1 GLCE
GLDC GLE1 GLG1 GLI3 GLI4 GLIPR1L2 GLMP GLO1 GLOD4 GLRA3 GLRX5 GLS GLS2 GLT1D1 GLT8D2 GLTP GLUD1 GLUD1P3 GLUL GLYR1 GMCL1 GMCL2 GMDS GMEB2 GML
GMNN GMPPA GMPPB GMPR2 GNA11 GNA12 GNA13 GNA15-DT GNAI2 GNAL GNAO1 GNAO1-DT GNAS GNAS-AS1 GNAZ GNB1 GNB2 GNE GNG11 GNG12 GNG12-AS1 GNG2 GNG3 GNGT2 GNL1
GNL3 GNMT GNPAT GNPDA2 GNPNAT1 GNPTAB GNPTG GNRHR2 GOLGA1 GOLGA3 GOLGA4 GOLGA5 GOLGA7 GOLGA8B GOLGB1 GOLIM4 GOLM2 GOLPH3 GOLPH3L GOLT1B GON4L GON7 GOPC GORAB GORAB-AS1
GORASP2 GOSR1 GOSR2 GOT1 GOT1-DT GOT2 GPAA1 GPALPP1 GPAM GPANK1 GPATCH2 GPATCH2L GPATCH3 GPATCH8 GPBP1L1 GPC2 GPCPD1 GPD1L GPD2 GPER1 GPHRA GPHRB GPI GPIHBP1 GPKOW
GPM6B GPN3 GPNMB GPR107 GPR108 GPR132 GPR137 GPR137C GPR158-AS1 GPR161 GPR17 GPR180 GPR39 GPR42 GPR85 GPRASP2 GPRC5A GPRC5C GPRIN1 GPS2 GPSM1 GPSM2 GPSM3 GPT GPT2
GPX1 GPX4 GRAMD1A GRAMD1C GRAMD2A GRAMD2B GRB10 GRB2 GREP1 GRHL2 GRHL2-DT GRID1 GRID2 GRID2IP GRIPAP1 GRK1 GRK4 GRK5 GRK5-AS1 GRK6 GRM5 GRM6 GRN GRPEL1 GRPEL2
GRWD1 GSAP GSDMD GSDME GSE1 GSE1-AS1 GSK3A GSK3B GSK3B-DT GSKIP GSPT1 GSR GSTA4 GSTCD GSTO2 GSTZ1 GTF2A1 GTF2A1-AS1 GTF2A2 GTF2B GTF2E1 GTF2E2 GTF2F1 GTF2F2 GTF2H1
GTF2H3 GTF2H4 GTF2I GTF2IP1 GTF2IP12 GTF2IP4 GTF2IRD1 GTF2IRD1P1 GTF3C2 GTF3C2-AS2 GTF3C3 GTF3C5 GTF3C6 GTPBP1 GTPBP2 GTPBP6 GTPBP8 GTSE1 GTSE1-DT GUCA2B GUCD1 GUCY1A2 GUCY1B1 GUK1 GUSB
GUSBP1 GUSBP11 GUSBP2 GVQW3 GXYLT1 GYG1 GYS1 GZF1 H1-0 H1-5 H2AC12 H2AC13 H2AC17 H2AC20 H2AC21 H2AC25 H2AC6 H2AC7 H2AC8 H2AJ H2AX H2AZ1 H2AZ2 H2AZ2-DT H2BC12
H2BC14 H2BC17 H2BC18 H2BC21 H2BC26 H2BC27P H2BC4 H2BC5 H2BC6 H2BC7 H2BC8 H3-3B H3C11 H3C12 H3C4 H3P18 H3P21 H3P43 H4C1 H4C2 H4C5 H4C6 H4C8 HAAO HABP2
HABP4 HACD1 HACD3 HACE1 HACL1 HACL2 HADH HADHA HADHB HAGH HAL HAPLN2 HAPLN3 HAPSTR1 HAPSTR2 HARS1 HARS2 HAS2-AS1 HASPIN HAT1 HAUS1 HAUS2 HAUS3 HAUS4 HAUS6
HAUS7 HAUS8 HAX1 HBB HBP1 HBS1L HCCS HCCS-DT HCFC1 HCFC1R1 HCFC2 HCG20 HCG25 HDAC1 HDAC11 HDAC11-AS1 HDAC2 HDAC3 HDAC4 HDAC4-AS1 HDAC5 HDAC6 HDAC7 HDAC9 HDGF
HDGFL2 HDHD5 HDHD5-AS1 HDIP1 HDLBP HEATR1 HEBP2 HECA HECTD1 HECTD3 HECTD4 HECW2 HECW2-AS1 HELB HELQ HELZ HELZ2 HEMK1 HEMK2 HENMT1 HERC1 HERC3 HERC4 HERC5 HERC6
HERPUD1 HERPUD2 HERPUD2-AS1 HES1 HES3 HES4 HES5 HEXA HEXA-AS1 HEXB HEXD HEXIM1 HEXIM2 HEY1 HEY2 HEY2-AS1 HFM1 HGF HGH1 HGS HHEX HHIPL2 HIBADH HIBCH HID1
HID1-AS1 HIF1A HIF1AN HIF3A HIGD1A HIGD2A HIGD2B HIKESHI HINFP HINT2 HINT3 HIP1 HIPK1 HIPK1-AS1 HIPK2 HIRA HIRIP3 HIST1H3B HIST1H3C HIVEP1 HIVEP2 HIVEP3 HJV HK2 HK2-DT
HLA-A HLA-B HLA-DMA HLA-DMB HLA-E HLA-F-AS1 HLA-L HLCS-AS1 HLF HLTF HM13 HMBOX1 HMBS HMCN1 HMG20A HMG20B HMGB1 HMGB1P44 HMGB2 HMGB3 HMGB3P22 HMGCL HMGCLL1 HMGCR HMGCS1
HMGN1 HMGN1P16 HMGN2 HMGN3 HMGN4 HMGN5 HMGXB3 HMMR HMOX1 HMOX2 HNRNPA0 HNRNPA1 HNRNPA2B1 HNRNPA3P7 HNRNPAB HNRNPC HNRNPD HNRNPDL HNRNPF HNRNPH1 HNRNPH2 HNRNPH3 HNRNPK HNRNPL HNRNPLL
